GO term: positive regulation of secondary metabolite biosynthetic process
Species: Aspergillus nidulans FGSC A4
Database: Gene Ontology annotations
Description: Any process that activates or increases the frequency, rate or extent of secondary metabolite biosynthetic process.
Identifier: GO:1900378
Synonyms: activation of secondary metabolite biosynthesis; positive regulation of secondary metabolite biosynthesis; up regulation of secondary metabolite biosynthesis; up regulation of secondary metabolite biosynthetic process; up-regulation of secondary metabolite biosynthesis; up-regulation of secondary metabolite biosynthetic process
Parent terms: is a positive regulation of biosynthetic process; is a regulation of secondary metabolite biosynthetic process
Regulates: positively regulates secondary metabolite biosynthetic process
Child terms with annotated genes: positive regulation of sterigmatocystin biosynthetic process (13); positive regulation of penicillin biosynthetic process (7); positive regulation of asperthecin biosynthetic process (2); positive regulation of terrequinone A biosynthetic process (1)
Aspect: biological process
Evidence codes: IMP mutant phenotype

Genes annotated directly (4):
- gpgA (protein gpgA): acts upstream of or within, IMP PMID:16467480
- laeA (protein laeA): acts upstream of or within, IMP PMID:15075281
- sfaD (G protein subunit beta): acts upstream of or within, IMP PMID:16467480
- aflR: acts upstream of or within, IMP PMID:8662194

Further genes annotated to more specific terms (15):
palF, velB, stcS, fluG, flbA, fphA, mpkB, lreA, palA, palC, rsmA, ANIA_08741, fadA, palB, rcoA
